Gene set: parasitic infectious disease
Species: Homo sapiens
Database: Harmonizome dataset GWASdb SNP-Disease Associations
Description: A disease by infectious agent that is carried out by a parasite which by definition is a pathogen that simultaneously injures and derives sustenance from its host. (Human Disease Ontology, DOID_1398)
Link: http://jjwanglab.org/gwasdb/gwasdb2/gwasdb2/go_trait/DOID:1398
Set type: disease
Association: gene-disease associations by manual GWAS curation
Measurement: genetic association by data aggregation from genome-wide association and other genetic association studies

Genes (46):
HBB OR51F1 OR51B5 ABO ATP2B4 CDH13 POMGNT2 ZNF804A DDC NR1I2 OR51E2 MAST2 DIS3L2 SLC24A3 MTHFD1L PLXNA4 CNNM1 PRKN PLEKHA6 FAM53B CIAPIN1 MAML2 STON2 WWOX MTMR10
MEIS1 ARHGAP26 HNMT POLR2C STAC TSHZ2 HNRNPUL1 OR13D1 CHST11 GABRG3 LRRTM4 LOC648987 RYR2 ZNF329 HIVEP3 OPCML LOC400927 LINC01587 DCLK1 DEPTOR ARHGEF37
